Organism: Homo sapiens
Source: Alliance of Genome Resources disease annotations
Evidence codes: IAGP association of genotype and phenotype

Associated genes (1):
- EIF2B2 (eukaryotic translation initiation factor 2B subunit beta): implicated, IAGP

Disease: leukoencephalopathy with vanishing white matter 2
A leukoencephalopathy with vanishing white matter that has material basis in homozygous or compound heterozygous mutation in the EIF2B2 gene on chromosome 14q24.
Identifier: DOID:0070373
Synonyms: VWM2
Parent terms: is a leukoencephalopathy with vanishing white matter
